Relations of Homo sapiens IL2RG in curated interaction databases, through Pathway Commons

IL2RG interacts with AXL (HPRD) [PMID 16308569]; CAPNS1 (BioGRID/HPRD) [PMID 9326644]; CD320 (IntAct/BioGRID) [PMID 28514442, 33961781]; ERRFI1 (BioGRID) [PMID 20351267]; FLVCR1 (IntAct/BioGRID) [PMID 26186194, 28514442, 33961781]; GRB10 (BioGRID) [PMID 27742835]; GRB2 (IntAct) [PMID 17474147]; ICAM1 (HPRD) [PMID 1976256]; IL13RA1 (BioGRID) [PMID 12207328]; IL15 (IntAct/DIP/HPRD) [PMID 8026467, 8178155, 8568232, 9371812, 10903799, 23104097]; IL15RA (IntAct/HPRD) [PMID 11418623, 23104097]; IL2 (IntAct/DIP/BioGRID/HPRD) [PMID 1631559, 7514277, 7681595, 8006584, 8049354, 8183373 and 7 more]; IL21 (BioGRID) [PMID 11418623]; IL2RA (IntAct/DIP) [PMID 16477002]; IL2RB (IntAct/DIP/BioGRID/HPRD) [PMID 7514277, 8006584, 8183373, 10903799, 11851401, 11886175 and 4 more]; IL4 (BIND/IntAct/HPRD) [PMID 8266078, 9799097, 10856136, 18243101]; IL4R (IntAct/BioGRID/HPRD) [PMID 7721786, 8266076, 8266078, 10856136, 12242343, 18243101]; IL7 (BIND/IntAct/DIP/HPRD) [PMID 8128231, 8266077, 9371812, 11858939]; IL7R (IntAct/HPRD) [PMID 8128231, 8266077, 23726671]; IL9R (HPRD) [PMID 7718508, 11418623]; JAK1 (BioGRID/HPRD) [PMID 7973658, 8041779]; JAK2 (BioGRID) [PMID 8041779]; JAK3 (DIP/BioGRID/HPRD) [PMID 7568005, 7721895, 7973657, 7973658, 7973659, 9553136 and 3 more]; KRTAP10-3 (BioGRID) [PMID 25416956]; KRTAP10-8 (IntAct/BioGRID) [PMID 32296183].
IL2RG interacts with KRTAP5-7 (IntAct/BioGRID) [PMID 32296183]; NDFIP2 (BioGRID) [PMID 26186194]; NEDD4 (BioGRID) [PMID 19615332]; NEDD4L (BioGRID) [PMID 27742835]; NOTCH2NLA (IntAct/BioGRID) [PMID 25416956, 31515488]; PTPRD (IntAct/BioGRID) [PMID 26186194, 28514442]; PTPRJ (HPRD) [PMID 12370829]; REEP6 (IntAct/BioGRID) [PMID 26186194, 28514442, 33961781]; SHB (BioGRID/HPRD) [PMID 12200137]; SHC1 (BioGRID/HPRD) [PMID 8643566]; STAT1 (HPRD) [PMID 11418623]; STAT5A (HPRD) [PMID 11418623]; STK4 (IntAct/BioGRID) [PMID 21988832]; WWP1 (HPRD) [PMID 9169421]; WWP2 (HPRD) [PMID 9169421].
IL2RG is in a complex with IL4 (CORUM) [PMID 8266078, 15464449, 15561601]; IL4R (CORUM) [PMID 8266078, 15464449, 15561601].